# EN1 (engrailed homeobox 1)

Organism: Homo sapiens
Source: ChEA3 tissue library, colon
Content: genes co-expressed with the factor in samples of this tissue

Co-expressed genes (300):
RP11-108F13.2, NANOS3, CYP2A7, RIMKLBP1, FMO9P, PCDHA6, FBXO47, FRG1FP, RP11-101E3.5, CLUL1, RP11-542C16.2, TMEM267, CFAP184, FAM178B, HOXD12, CTD-3035D6.1, EIF1P3, RP11-231P20.6, EIF5AP2, ANKRD34A, TPO, SUGT1P2, DDO, TMPRSS11BNL, NRTN,
CH17-385C13.2, NEFH, DLX3, KB-226F1.4, ZNF628, MAP9, RP11-51L5.5, H2BC19P, SLC25A27, AOC4P, CTD-2207O23.12, FBXL9P, RAMAC, H2BP2, RP11-488C13.1, TTLL11, DBP, CFAP91, PLA2G5, TREM2, ROM1, RBMX2, CEP19, RP11-339B9.1, CSTL1,
B9D1, INSYN1, KLHL11, NAP1L1P1, RP11-680E19.1, PRELID3A, HSPA13, KCNQ4, AC098614.2, EGFEM1P, SCARF2, MTND4P30, SLFN12, ITGB1BP2, JKAMP, CTD-2349B8.1, APOO, B4GAT1, FITM2, RBBP9, ZNF436, SKIC3, CATIP, CAMK1, HMGB1P8,
PRICKLE4, RP11-229P13.2, FAH, AMZ2P1, NAP1L5, DNAJB12, REEP1, KLHL25, SGSM1, PRR23C, ST20-MTHFS, CCDC22, RP11-89K11.1, MRO, LIN37, HSD17B13, PNMA1, SLC30A2, GRAMD4P4, DYNC1I1, SPATA7, FGD1, RP11-301M17.1, RP11-144A16.5, NOX4,
CCNL1, NOTO, ZFYVE1, C1QTNF7, ZNF461, GNG5P5, RP11-164O23.5, TMEM233, RP11-481K16.2, GS1-69O6.1, MTHFD2P2, RP11-118G23.4, AC009161.1, RP11-536P16.8, RP11-598F17.2, RP3-380C13.2, RPL37P21, RP1-73A14.2, RP11-586K12.5, CTD-2537L20.1, RP11-529A4.10, RP3-433G13.1, RP11-478L17.1, RP11-406A20.5, TAAR7P,
AC007274.2, LINC03052, RBMY3AP, RP11-473E1.1, AB019438.66, AC004866.1, AC005042.1, AC005176.1, AC005176.3, AC006133.3, AC006499.9, AC007274.5, AC007322.5, AC008622.1, AC008641.1, AC009121.1, AC010154.2, AC010518.3, AC011380.1, AC012363.1, AC015818.6, AC016734.1, AC018902.1, AC022210.1, AC023274.4,
AC026449.1, AC055866.1, AC063956.1, AC063956.2, AC069157.1, AC069499.1, AC073130.2, AC097463.2, AC098784.1, AC104581.1, AC105009.1, AC137675.1, AF196972.10, AL049872.1, AL135842.1, AL138751.1, AL158839.1, AL162426.1, AL356135.1, AP000350.8, AP001888.1, BTG4P1, CDY12P, CDY13P, CDY15P,
CDY8P, CH17-184J24.2, CH17-184J24.3, CH17-184J24.4, CH17-184J24.5, CH17-220P3.1, CH17-220P3.2, CH17-220P3.3, CH17-223I5.7, CR759815.1, CR847794.1, CT476828.1, CT476828.10, CT476828.12, CT476828.13, CT476828.14, CT476828.15, CT476828.16, CT476828.17, CT476828.18, CT476828.19, CT476828.2, CT476828.23, CT476828.24, CT476828.25,
CT476828.3, CT476828.4, CT476828.6, CT476828.7, CT476828.8, CT476828.9, CTA-125H2.3, CTD-2057D4.2, CTD-2151L9.2, CTD-2194M22.1, CTD-2526L21.2, CTD-3093M3.1, CYP3A137P, CYP3A54P, DEFB105B, DEFB113, DNAJC19P2, FAM90A22, GNG5P1, GPM6BP1, GPM6BP2, GPM6BP3, GU182338.2, GU182339.6, GU182343.5,
GU182351.11, GU182354.3, GU182358.3, HLA-DQB3, HLA-N, HPRT1P3, HSFY7P, HSFY8P, IGHD1-1, IGHD1-14, IGHD1-20, IGHD1-26, IGHD1-7, IGHD1OR15-1A, IGHD1OR15-1B, IGHD2-21, IGHD2OR15-2A, IGHD2OR15-2B, IGHD3OR15-3A, IGHD3OR15-3B, IGHD4-11, IGHD4-17, IGHD4-23, IGHD4-4, IGHD4OR15-4A,
IGHD4OR15-4B, IGHD5-12, IGHD5-18, IGHD5-24, IGHD5-5, IGHD5OR15-5A, IGHD5OR15-5B, IGHD6-13, IGHD6-19, IGHD6-25, IGHD6-6, IGHD7-27, IGHV1OR16-2, IGHVII-1-1, IGHVII-15-1, IGHVII-46-1, IGHVII-49-1, IGHVII-62-1, IGHVII-67-1, IGHVIII-22-2, IGHVIII-25-1, IGHVIII-26-1, IGHVIII-5-2, IGHVIII-67-2, IGHVIII-67-3,
IGKV3-34, IGKV3D-34, IGLV3-31, KRT18P53, KRTAP19-10P, KRTAP19-11P, KRTAP19-9P, KRTAP9-10P, MTCO1P44, MTCO3P46, MTND1P1, MTND2P3, MTND4LP25, NMTRS-TGA3-1, OR4X7P, OR8I4P, PNPLA4P1, PRAMEF28P, PRELID3BP2, RBBP4P6, REXO1L10P, REXO1L11P, RP1-197O17.3, RP1-66C13.1, RP1-66C13.2
